ASXL2 (Homo sapiens): relations recorded in MSigDB transcription factor motif sets

ASXL2 has its expression controlled by E2F1; E2F4; ESRRA; FOXF2; GABPA; GABPB2; MYB; NR3C1; PAX4; POU3F2; RB1; RFX1; SREBF1; SRF; TCF3; TFDP1; TFDP2; VDR; XBP1; YY1; ZHX2.